Organism: Homo sapiens
Source: Harmonizome dataset Allen Brain Atlas Prenatal Human Brain Tissue Gene Expression Profiles
Set type: tissue
Association: gene-tissue associations by differential expression of gene across tissues
Measurement: gene expression by microarray

High expression (689):
PDRG1, C6, FIG4, KRT15, SOCS2, PROK2, ABCA10, ABCA13, DRD1, EIPR1, ZNHIT2, WRNIP1, GJB7, SPSB2, CMPK2, DRD2, SLC12A7, SAG, GPR6, KCNH1, CXCL14, FBXO6, PRRG4, DNAJB12, TMEM91,
LOC100287525, NPRL2, PUM1, MRPL33, CEACAM16, NRTN, RIMBP3, RARB, TAC3, NTN1, FAM162B, SERTAD4, KCTD1, TACC2, ZSWIM6, F8A1, ANKRD18DP, NDN, RPS6KA5, TPD52L1, LOC283588, DDX28, DTNBP1, TBC1D31, LOC100507530,
AKAP5, PLCB2, BLOC1S4, CPNE5, SMOC2, LASP1, GUCY1A1, RYBP, GPR88, DICER1-AS1, FBXL21P, CENPVL1, HHAT, RXRG, GUCY1B1, MC1R, TRIM32, KLHL3, CLEC1A, ADORA2A, LRMDA, PDCD1, TSPAN9, KIRREL3, GCNT3,
ACSL1, STRIP2, SALL4, WNT7A, IDI2, FOXP1, AMBRA1, ALPL, DCC, ITPKA, MADCAM1, ISL1, PATJ, RGMB, GNG7, LOC93622, PDYN, TRIM49B, SLC25A17, DACT2, GALP, NPR1, MCHR1, NPY, ADAD1,
SPINK1, GSTM3, RANGRF, SCTR, TNFRSF17, LRPAP1, POC5, LAMC2, BANK1, OR5D16, PLA2G4C, IGFBP4, PRMT8, LOC100128239, NIPAL3, ASPDH, UQCC1, LHX8, ZNF710, AWAT2, NNAT, KLF5, RBM4, SERTAD4-AS1, NME8,
TRIM49, ZNF296, LOC441204, SEC23B, RMND5A, XCL1, YWHAH-AS1, ULK1, BTRC, GPR62, PLEKHG3, THOC3, MAPK4, TAC1, RSPH14, CNTNAP2, NMBR, TNFSF8, CFAP184, PTPRM, IGSF22, LINC00324, RGS8, TRIM51G, NPPB,
ZNF503, CXorf58, NPAS2, CORT, COQ2, SIX3, NDUFA10, CD200, PDE4B, ZNF835, COQ10A, SLC17A8, TERF2IP, ARMH3, STOX2, XCL2, TRPM8, CXCL13, TCF20, OVOS1P, ZNF521, PEG10, STAT4, TMTC1, KPTN,
EYA2, BRS3, PRPS2, LOC389332, ZDHHC24, SLC35F4, CDK17, NCOA1, PWWP2B, LMO4, CACNA2D3, ST6GALNAC5, GPC2, EFHC1, SAYSD1, BRD4, B9D2, ST8SIA3, NSG2, ARHGAP10, LINC01001, GPR149, CNTROB, CHP2, FOXRED2,
RNF121, UBE3D, ZC3H7A, SYCP2, USP24, TMEM41A, ETFB, PKIG, TRHR, PTCH1, CCDC106, DHRS13, TBL1X, CBX7, SFMBT1, MNX1-AS1, POLR3GL, TRIML2, DLX5, PEX5, MSANTD1, TRIM51EP, PRKCH, LOC729683, AP5S1,
BCL11B, RUVBL1, SLC16A8, FMC1, CENPO, PAQR5, EPHA4, USP22, IFT22, DLX6, PRR7, NPPC, MIER3, RGS14, THRA, KCNJ5-AS1, AP3M2, LETM2, CPLX4, GPAT4, GRM3, HAR1A, NTRK1, LOC728485, ARF1,
CD8A, TMEM158, AKAP1, RGS9, DACH1, HTR1D, MPI, BOLA1, TMEM106C, KL, ZDHHC7, MRTFB, IGF2R, PSAP, B3GALT5-AS1, EBF1, CRADD, SYNPR, RPP14, IPCEF1, LOC100289361, SLC22A5, KIF25, CDH11, ERC1,
PCDHB16, BRINP1, MRPS18B, EXOSC7, HDHD3, KCTD8, SNAI2, KBTBD4, PDE7B, KNOP1, TEX29, TCAF1, LRP1, NFYA, CRCP, TSPAN7, AAMP, NELL1, LOC642661, CTCFL, SH3BP5, MZF1, PRR19, GSX2, RPP25,
LINC00626, PPP4R4, DDX10P2, IWS1, FAM50B, SLC35H1, PANK4, IL1RAPL1, PARD3, RNF32-DT, AMBN, DDX20, SLC32A1, KAT14, ARHGEF7, KIRREL1, PLEKHH2, SMYD3, D2HGDH, DRD3, ECD, TGFA, ANKRD36BP1, ZNF300P1, DEDD2,
TBL1Y, BUD23, ARPIN, FST, CNNM4, SPATS2L, CCT8, SEPTIN4, TAF6L, RASL10B, ZC3H11D, GLCCI1, QRFPR, NAG18, GTF3C4, SMPDL3B, RAE1, BOD1, TRIM48, RHBDD1, CES5A, THRB, TMEM231, WBP11P1, NRL,
SLC35B4, TDRD9, EMILIN1, RGS2, JPH1, HSPB9, TTC4, PPT2, PJA1, OLAH, LINC00667, DPYSL5, OCIAD2, SERPINI2, LOC100288908, SLC25A11, ZNF319, SNHG14, ATP6V1E2, DDO, PDE8B, DXO, EARS2, TSPYL1, ZDHHC23,
DLG4, PLEKHM3, RPS6KA2, DOCK11, ATG4B, SI, CRACDL, BBS9, NRBP1, KCNIP1, YY2, ZP1, S100G, HAPLN4, ZNF473CR, PARP3, ARHGAP36, KRTAP22-1, DHX34, TRIQK, MAEA, AKR1B1, MAGED4B, CEBPE, RBM23,
IDNK, POU3F4, CEACAM7, LCMT1, MME, UBAC1, NREP, EPHA7, CEP19, PTPRQ, PAIP2B, NUDT9, WDR25, GALK1, CEACAM6, BLCAP, ACAP1, ATG16L2, TSHZ2, CRABP1, STX4, TTC5, ERICH5, PAK1, NPY1R,
DNTTIP1, CDK20, SSR4P1, CATSPERD, XKR5, BRD2, IFNG, DNAAF10, CHCHD4, NFS1, CACNG3, ZNF185, OR4X2, RAPGEF5, MACROH2A2, COX7A2L, NIF3L1, TMPRSS15, KDM5C, AIFM1, IP6K2, MAJIN, ANKRD45, SH3BGR, DGKD,
RINL, RAB3A, AHSG, GNRH1, SMNDC1, NKIRAS1, TRAK2, P2RY1, PBX3, NALF2, BBOF1, EIF4E3, MED15, SLC18B1, NUDT11, DLL3, PCBP3, EID2B, FAM174B, ACTR1B, TMEM176B, TMEM176A, DIRAS3, LOC51145, TAS2R4,
IFT27, FOXJ2, FASTKD3, RUSC2, BIK, MYOM2, SLC5A7, CCDC157, AADAT, CYB561D2, SEC13, THAP3, SYT10, DHX36, CATSPERB, SSUH2, ZNF317, MAT1A, MED29, STEAP1, VPS35L, DSTYK, ATF7IP, FAT3, PPM1M,
IFNGR2, GLOD4, NPY5R, DNAJC8, DCLK3, LHFPL4, FARSA, MAP3K14, S100P, LOC100147773, YTHDF1, EML5, FBXO16, NDUFS2, PLCXD1, TFDP1, ETS2, ZGRF1, FCHSD2, DCK, DNPH1, STAB2, MAD1L1, ZNF467, EPHB1,
ATP6V1F, TMEM35A, CCSER1, MLLT1, IFT43, AP2S1, SDHAP1, UFSP1, MID2, NBR2, FLJ20518, A4GNT, NSMCE3, CBFA2T3, SKAP2, DLX6-AS1, DUSP15, FOSL2, PTP4A3, ZNF512B, SETD4, LOC387820, KCNA5, MYOZ3, CNOT11,
GSDME, CFAP20, MMAA, RASSF1, DGUOK, PCDHB11, SETD3, MTUS1, PITHD1, RPRML, LRRC38, RPUSD2, NUDT10, CELF3, GNAL, BUD31, SLC9A4, ZMYND8, ERVV-1, ATXN3, SDR42E1, FGF16, EDN2, TMEM272, MCEMP1,
MORC1, ADCY3, GALT, GBX2, C5orf47, GMDS, SLC33A2, TMEM138, XKR7, SVOPL, YPEL2, PLD5, AGK, CLVS2, GAS2L2, FAAH, ANAPC16, RSPH4A, KLHL42, KHDC4, PEX11G, TM2D1, ZCWPW1, PRORSD1P, REL,
CD96, SRP54, ADRA1D, KCNU1, ELP1, ZAR1, POMK, MMP12, B3GALT1, MBD1, TMEM203, RBP1, SKAP1, UQCR10, IKZF4, KCNK2, CHMP7, NOXO1, PPP2R2A, FBXW10B, C8orf33, ARL3, HENMT1, SLC35F3, SHISAL2A,
WDR73, PARS2, PSMA5, WDR1, ROPN1, SHISA3, HYDIN, DGKK, MRPS9, HS6ST2, PSMA8, PCSK2, HEXB, ANAPC15, THAP1, NEB, FLJ37035, ZNF684, ZNF804A, HOXA11, SULT2B1, ACOT12, WBP11, VEGFC, RTF1,
BCAS3, PRR5-ARHGAP8, MTFR1L, ZNF22-AS1, LAMTOR1, NUP35, PPP1R3D, PPP1R9A, OR2A12, TANGO6, GNB1, MAGIX, TYR, DPH6, JHY, ESPN, COX8C, FLRT3, DNAJC30, HLCS, ZNF184, CTIF, SOX1, CBX3P2, LRPPRC,
NRSN1, SFTA3, C19orf44, MYH7, LILRA3, RBP3, VENTXP1, GPKOW, C6orf132, BMS1P4, TMEM43, PGBDF, TTC12, KCTD11

Low expression (502):
FXYD6, UGGT2, AMT, HTATIP2, FUCA2, RHOBTB1, SPG11, PROS1, TBK1, ZSCAN16, RPL31P11, GK, NHSL1, ZBTB8B, PTPN13, LBP, MPDZ, DDX52, NTAQ1, CDADC1, CCDC88A, PHACTR2, MAN2A1, HSD17B11, MCUR1,
TOX3, IFT57, LOC441666, FLOT2, RNF2, PEX2, TNFAIP8, HNF1B, FAHD1, DLX3, RPS17, CBS, CCL4, WWC1, GBGT1, HMGCS2, PRDX4, DOK1, TEX13B, ARHGAP15, MAS1, CCNYL1, PLIN5, TNFRSF25, HDAC9,
OR10P1, GATAD1, SOX5, TAGLN2, LSS, ADCYAP1, ANTKMT, LMOD2, IFI16, CREB5, TTF2, UEVLD, ACOT9, LOC646890, SLC25A21, CDKL1, ATF7IP2, COMMD6, ZNF800, EGFEM1P, FBXO24, OMA1, LOC100132644, DSCC1, ID2,
TMEM14C, AP3B1, KTN1, KIF21A, LOC440434, CCDC192, NUP210L, GPR180, AFF2, MTIF3, DEFB114, USP15, FAM181B, SWAP70, TEN1, MTIF2, PIK3R5, TAS2R1, CEP57L1, TGDS, ZNF816, WDR86, ZNF81, EFR3A, ZNF20,
NRG3, STX2, BAALC-AS2, YAF2, HFE, SLC1A5, LAMP2, NXPH3, LYRM4, RALGAPA1, HEBP2, USH1G, PLEKHH3, PNPT1, ARHGEF16, SLPI, DPY19L1, MAP1LC3C, RMDN1, TBX21, GGTA1P, GPX1P1, LOC643997, NRN1, MKNK1,
ZDHHC21, HECA, GK3, ITGA7, ZDHHC12, TAGAP, ALDH1B1, FLJ12825, H4C3, STAT1, COL4A4, EIF3J-DT, ZNF702P, REEP3, TXNDC17, CRIP1, BSND, ACTR8, TRPV2, TIPE3, CLHC1, KCNK4, C1orf53, NLN, GOLPH3L,
WASHC4, PPY, RDH16, SBF1P1, TYW3, CEBPG, GLDC, KCNJ10, ADAMTSL4, PLCD1, INSIG1, HADHA, GLRX2, KY, TRADD, HSPA1L, PTPRZ1, IRF7, RAP2A, PRSS50, NABP1, PUS7, MBOAT2, FOXI3, POU4F1,
OR2AG1, LOC100130700, KLK5, TMEM213, GOLGA8IP, TSPAN17, BBIP1, ACTRT2, GATA3, MEFV, SLC17A6, ZSCAN31, GOLGA8EP, FARP1, SPHAR, G6PC3, WDFY3, IPO11, LOC100286946, CNR1, CIMIP2C, FAM3B, PLAC9, SHC1, VWA8,
FZD1, TTC16, FGF21, FCAR, NDUFS5P7, MMP14, ADAM6, CD86, TSLIG1, NFIA, PLAGL1, LRRC75A, MAP4K1, SLC43A1, RORB, BICC1, NFKB1, SPATA18, METRNL, LRRC28, RNF181, GOLGA8A, PKP3, PTPRK, SKIC3,
BCAP29, NCAPG, TRPC6, CIMAP1D, TRAF5, FHIP2B, PHF19, LY6S-AS1, KRT83, LDHB, NRBP2, ATP5ME, DPY19L1P1, LOC100131785, GCA, MNS1, GPX1, ANKRD44, IGDCC4, RAD51C, C1orf141, ARHGEF3, SGPL1, MIR9-1HG, ZBTB16,
LGALS7, E2F2, CCDC34, CABS1, USP32P2, TNFRSF12A, HFM1, PCDH18, SPRR4, CHRD, ARL14EP, ECHDC3, GPR152, ACAT2, ZBTB8OSP1, LIMA1, NRROS, BLOC1S1, ADAMTSL5, CSTB, CYB5A, ALDH3A2, FAM241A, CENPC, TEDC2,
UQCRBP1, RHEBL1, ARHGAP45, TMEM120A, NTF3, UGP2, AGRP, OGA, ZNF613, NIPSNAP3A, LPAR1, PRCP, GGCT, RPS24, YES1, TRMT9B, E2F3, LLPH, CAPZA1, RPL17P50, ELL2, LYPD6, PECR, ZSWIM9, OR2T33,
SLC39A11, NEUROD1, ZBTB7A, CHPT1, ACACB, AGA, SLC44A1, ADCY7, ZEB2, ECM2, PPP1R27, KCNMB3, LOC646626, CAPS2, ODAM, NAB1, ASCL1, CSPG4P2Y, CYP3A5, NR2F2, CD58, ELAVL4, VHRT, KISS1R, UNCX,
VRK2, GJA10, SLC67A1, ZNF28, LILRB2, GYPE, TIPARP, GFI1B, PIP, TSLIG3A, PDE9A, EN2, RHEB, PTPRC, ITM2B, GHDC, PRR13, ADGRG5, CABCOCO1, RAB4A, LIMCH1, TEX35, VAMP3, CLIC2, TGIF2LX,
KCTD15, NDUFS5P2, MS4A8, CBR3, GPR15, GRM2, BMP3, FERD3L, SRBD1, CLEC7A, ATP5F1EP2, LILRA6, TIPE1, FOXN2, LOC100132658, C1QL1, LINC01102, SENP6, NOP58, MIS18BP1, STAT3, SLC5A3, NLGN1, BCAR4, TSPO,
GOLGA6C, TSTD2, IL6, LETR1, TSTD3P, ALS2CL, FLJ11292, FGF2, ZNF660, BMPR2, BTBD7, SGTB, CCBE1, CD7, SLC22A6, HDAC8, HYCC1, EIF5A2, ANXA7, ASB13, CARD9, HBBP1, CD151, UQCRHP2, PEDS1-UBE2V1,
ETV5, ST3GAL6, ILDR2, LOC392352, SSR3, SYTL4, RPL34, PLA2G4E, HACD4, DENND1B, REEP5, TAS2R7, CEP295, HACL1, REEP2, TAF1B, VWA5B2, ORC2, SDC4, EMX2OS, HRH3, RIOK3, DKFZP434F142, MT1F, PROM1,
RYR1, KIZ, PPP2R3C, DEPDC1, CAPNS2, GALNTL5, KIF5B, RGPD4-DT, DAP, YBX2, CSN1S1, ACKR5, IFIT5, GUSBP11, ZNF687, RNF182, P3H2, RHCG, PPP2R5A, DUOX2, RASSF2, ANKRD9, S100A8, TMEM267, JAM2,
KLHL14, EIF1AX, H4C2, JAML, GNA15, BMP8B, TTC38, GPR3, ID3, SPACA1, GXYLT1, LARP7, CASQ2, ABI3BP, PALM3, NEUROG2, OR8B8, TCF7, KATNA1, WDR55, PPP1R17, YBX3, PSD4, ACO1, FZD7,
ZNRF2P1, ST8SIA5, LOC648771, EPHA5-AS1, FBXW7, DPH3, SYCP3, GLIDR, PKD1P1, CD48, ADAMTS10, GFER, PSMD12, EAF2, GPSM2, CYGB, RPL23, CHP1, ZNF57, NFIB, C1orf162, ATF7, TRMT13, OGFRL1, PPM1E,
LHX2, FCGR2A

Gene set: lateral portion of the shell
